# prolapse of female genital organ

Organism: Danio rerio
Source: Alliance of Genome Resources disease annotations
Evidence codes: IEA electronic annotation

A female reproductive system disease that is characterized by the descent of one or more of the pelvic structures (bladder, uterus, vagina) from the normal anatomic location toward or through the vaginal opening.

Associated genes (2):
- inhbaa (inhibin subunit beta Aa): implicated via orthology, IEA based on Inhba (Mmu)
- inhbab (inhibin subunit beta Ab): implicated via orthology, IEA based on Inhba (Mmu)

Further genes annotated to more specific terms (95):
add1, agtr2, aldh18a1, aldh1a2, alx4a, alx4b, atp7a, bmp4, cbl, cc2d2a, cep290, col1a1a, col1a1b, dlb, dlc, elna, ep300a, ep300b, frem1a, frem1b, gata4, gata6, hmgn2, htr2aa, htr2ab,
igf1, igf1ra, igf1rb, igf2a, igf2b, igfbp3, igfbp5a, kif14, kif7, kita, lcn15, lrp1aa, lrp1ab, lrp2a, lrp2b, mks1, msx2a, msx2b, myod1, myrf, ndst1a, ndst1b, nkx2-1, nos2a, nos2b,
notch3, nr2f2, nup107, nup133, osgep, pax3a, pdgfra, pitx2, pls3, ptgdsa, ptgdsb.2, ptger1a, ptger1b, ptger1c, ptgir, rpgrip1l, rxraa, rxrab, sftpba, slc6a4a, slit2, slit3, sod1, sod2, sox7,
tgfb1a, tmem107, tmem107l, tmem216, tmem67, tnfa, tp53rk, tprkb, vangl1, vegfaa, vegfab, wdr4, wdr73, wt1a, wt1b, yrdc, zbtb16a, zfpm2a, zfpm2b, zgc:153704

Identifier: DOID:1284
Parent terms: is a female reproductive system disease
Child terms with annotated genes: enterocele (95)
